Relations of Homo sapiens CRYAA in curated interaction databases, through Pathway Commons

CRYAA interacts with ACBD4 (IntAct) [PMID 32814053]; ADD1 (IntAct) [PMID 32814053]; ADNP (BioGRID) [PMID 33961781]; ADPRHL1 (BioGRID) [PMID 24453475]; AKT3 (BioGRID) [PMID 24453475]; ALB (HPRD) [PMID 9618718]; ALDH1L2 (BioGRID) [PMID 24453475]; ALMS1 (BioGRID) [PMID 33961781]; ANKRD44 (BioGRID) [PMID 24453475]; APPL2 (BioGRID) [PMID 24453475]; ARFGAP1 (BioGRID) [PMID 24453475]; ARFGAP3 (IntAct) [PMID 32814053]; ARHGEF5 (BioGRID) [PMID 33961781]; ARMCX4 (BioGRID) [PMID 24453475]; ARRDC1-AS1 (BioGRID) [PMID 24453475]; ATF7IP (BioGRID) [PMID 33961781]; ATG16L1 (BioGRID) [PMID 24453475]; BAG3 (IntAct/BioGRID) [PMID 32814053, 33961781]; BAHD1 (IntAct) [PMID 32814053]; BAIAP2 (IntAct) [PMID 32814053]; BAX (BIND/BioGRID) [PMID 14752512]; BCL2L1 (BIND/BioGRID/HPRD) [PMID 14752512]; BCOR (BioGRID) [PMID 33961781]; BORA (BioGRID) [PMID 24453475]; BRCA2 (BioGRID) [PMID 33961781].
CRYAA interacts with BTRC (BioGRID) [PMID 24453475]; C11orf54 (IntAct) [PMID 32814053]; C15orf39 (BioGRID) [PMID 33961781]; CAMKK2 (BioGRID) [PMID 24453475]; CC2D1A (BioGRID) [PMID 33961781]; CCDC85B (BioGRID) [PMID 33961781]; CD209 (IntAct/BioGRID) [PMID 24453475, 32814053]; CD40LG (BIND) [PMID 14752512]; CDC40 (BioGRID) [PMID 24453475]; CDCA4 (IntAct) [PMID 32814053]; CDK8 (IntAct) [PMID 32814053]; CEBPZ (BioGRID) [PMID 24453475]; CENPH (BioGRID) [PMID 24453475]; CEP85 (BioGRID) [PMID 33961781]; CER1 (BioGRID) [PMID 24453475]; CNOT8 (BioGRID) [PMID 24453475, 33961781]; COL9A1 (IntAct) [PMID 32814053]; COPB2 (BioGRID) [PMID 24453475]; COX4I1 (IntAct) [PMID 32814053]; CRTAC1 (BioGRID) [PMID 24453475]; CRYAB (IntAct/DIP/BioGRID/HPRD) [PMID 11700327, 12601044, 16142923, 16760894, 17260942, 18401461 and 12 more]; CRYBA1 (BioGRID) [PMID 19401464, 26657544]; CRYBA4 (IntAct) [PMID 31254514]; CRYBB2 (IntAct/BioGRID/HPRD) [PMID 11700327, 12601044]; CRYBB3 (IntAct) [PMID 32814053].
CRYAA interacts with CRYGC (IntAct/BioGRID/HPRD) [PMID 11700327, 12601044]; CRYGD (BioGRID) [PMID 12601044, 22655036]; CRYZ (HPRD) [PMID 11672428]; CS (HPRD) [PMID 11377425]; CSTF2T (BioGRID) [PMID 24453475]; DCAF11 (BioGRID) [PMID 24453475]; DCAF8 (BioGRID) [PMID 24453475]; DCK (BioGRID) [PMID 24453475]; DCP1B (BioGRID) [PMID 33961781]; DDX3X (BioGRID) [PMID 24453475]; DECR1 (BioGRID) [PMID 33961781]; DISC1 (IntAct/BioGRID) [PMID 29961565]; DUS4L (BioGRID) [PMID 24453475]; DUSP10 (IntAct) [PMID 32814053]; E2F7 (BioGRID) [PMID 24453475]; EDC3 (BioGRID) [PMID 33961781]; EDC4 (BioGRID) [PMID 33961781]; EEPD1 (BioGRID) [PMID 24453475]; EGFL8 (IntAct) [PMID 32814053]; EIF3E (IntAct) [PMID 32814053]; EIF4B (IntAct) [PMID 32814053]; ESRP1 (IntAct) [PMID 32814053]; ETFB (BioGRID) [PMID 24453475]; EYA4 (BioGRID) [PMID 24453475]; FAAP20 (IntAct) [PMID 32814053].
CRYAA interacts with FAM131B (BioGRID) [PMID 24453475]; FAM131C (BioGRID) [PMID 24453475]; FAM163A (IntAct) [PMID 32814053]; FAM182A (BioGRID) [PMID 24453475]; FAM83D (BioGRID) [PMID 33961781]; FAM83H (BioGRID) [PMID 33961781]; FASN (BioGRID) [PMID 24453475]; GABPB1 (IntAct) [PMID 32814053]; GATA1 (IntAct) [PMID 32814053]; GFOD1 (IntAct) [PMID 32814053]; GIGYF2 (BioGRID) [PMID 24453475]; GLYATL1 (BioGRID) [PMID 24453475]; GNAI2 (BioGRID) [PMID 24453475]; GORASP2 (IntAct/BioGRID) [PMID 25416956, 29892012, 31515488, 32296183]; GRB10 (IntAct) [PMID 32814053]; GSE1 (BioGRID) [PMID 33961781]; GSTZ1 (BioGRID) [PMID 24453475]; GTF3C3 (BioGRID) [PMID 33961781]; HABP4 (BioGRID) [PMID 24453475]; HCLS1 (BioGRID) [PMID 24453475]; HMG20A (BioGRID) [PMID 33961781]; HMG20B (IntAct/BioGRID) [PMID 32814053, 33961781]; HSPB1 (IntAct/BioGRID/HPRD) [PMID 11700327, 12601044, 24453475, 32814053, 33961781]; HSPB2 (BioGRID) [PMID 12601044]; HTRA2 (IntAct) [PMID 32814053].
CRYAA interacts with HTT (IntAct) [PMID 32814053]; IL16 (IntAct) [PMID 32814053]; INCA1 (IntAct) [PMID 32814053]; IQGAP3 (BioGRID) [PMID 33961781]; JKAMP (BioGRID) [PMID 24453475]; KBTBD12 (BioGRID) [PMID 24453475]; KDM1A (BioGRID) [PMID 33961781]; KIF1B (IntAct) [PMID 32814053]; KIZ (BioGRID) [PMID 24453475]; KLF3 (IntAct) [PMID 32814053]; KLHL20 (IntAct) [PMID 32814053]; KNG1 (BioGRID) [PMID 24453475]; KRT81 (IntAct) [PMID 32814053]; KRTAP19-5 (IntAct) [PMID 32814053]; KRTAP19-7 (IntAct) [PMID 32814053]; KRTAP8-1 (IntAct) [PMID 32814053]; LALBA (HPRD) [PMID 9346914]; LARP4B (IntAct) [PMID 32814053]; LARP6 (BioGRID) [PMID 24453475]; LASP1 (IntAct) [PMID 32814053]; LETM1 (BioGRID) [PMID 33961781]; LGALS9C (IntAct) [PMID 32814053]; LIMA1 (BioGRID) [PMID 24453475]; LOXL4 (IntAct) [PMID 32814053]; MAP3K5 (IntAct) [PMID 32814053].
CRYAA interacts with MAP3K7CL (BioGRID) [PMID 24453475]; MAPK11 (IntAct) [PMID 32814053]; MAPKBP1 (BioGRID) [PMID 24453475]; MCM7 (BioGRID) [PMID 24453475]; MCRS1 (BioGRID) [PMID 24453475]; MED17 (BioGRID) [PMID 33961781]; MED6 (BioGRID) [PMID 33961781]; METTL13 (IntAct) [PMID 32814053]; MINDY1 (BioGRID) [PMID 24453475]; MIP (BioGRID/HPRD) [PMID 8910261, 18004741]; MPHOSPH6 (BioGRID) [PMID 24453475]; MTERF4 (BioGRID) [PMID 24453475]; MYO5C (BioGRID) [PMID 24453475]; NAPG (BioGRID) [PMID 33961781]; NAT9 (BioGRID) [PMID 24453475]; NCF4 (BioGRID) [PMID 24453475]; NEUROG1 (IntAct) [PMID 32814053]; NFRKB (BioGRID) [PMID 33961781]; NOD1 (IntAct) [PMID 32814053]; NSF (BioGRID) [PMID 33961781]; NTAQ1 (IntAct/BioGRID) [PMID 25416956, 31515488, 32296183]; NUDC (IntAct) [PMID 32814053]; NUF2 (BioGRID) [PMID 33961781]; NUP43 (BioGRID) [PMID 24453475]; NYNRIN (BioGRID) [PMID 33961781].
CRYAA interacts with OSBPL3 (BioGRID) [PMID 24453475]; OTOGL (BioGRID) [PMID 24453475]; OTULIN (BioGRID) [PMID 24453475]; PABIR2 (BioGRID) [PMID 24453475]; PABIR3 (IntAct) [PMID 32814053]; PAFAH1B1 (BioGRID) [PMID 24453475]; PANX2 (IntAct) [PMID 32814053]; PCYT2 (BioGRID) [PMID 24453475]; PHC1 (BioGRID) [PMID 24453475]; PLAUR (BioGRID) [PMID 24453475]; PMS2 (BioGRID) [PMID 24453475]; POLR1C (IntAct) [PMID 32814053]; POLR2E (IntAct) [PMID 32814053]; PPP1R21 (IntAct) [PMID 32814053]; PPP2R2D (BioGRID) [PMID 33961781]; PPP2R5A (BioGRID) [PMID 24453475]; PRAM1 (IntAct) [PMID 32814053]; PRELID1 (BioGRID) [PMID 33961781]; PRM2 (BioGRID) [PMID 24453475]; PRPH (IntAct) [PMID 32814053]; PRPS1 (IntAct) [PMID 32814053]; PSMB6 (BioGRID) [PMID 24453475]; PSME3 (IntAct) [PMID 32814053]; PTH (BioGRID) [PMID 24453475]; PTPN2 (BioGRID) [PMID 24453475].
CRYAA interacts with PTTG1IP (IntAct) [PMID 32814053]; PTTG2 (BioGRID) [PMID 24453475]; QRICH1 (BioGRID) [PMID 24453475]; RAB24 (BioGRID) [PMID 24453475]; RAB29 (BioGRID) [PMID 24453475]; RAB3C (BioGRID) [PMID 24453475]; RAB40B (BioGRID) [PMID 24453475]; RAB43 (BioGRID) [PMID 24453475]; RAD51 (BioGRID) [PMID 24453475]; RBBP7 (BioGRID) [PMID 24453475]; RBFOX1 (IntAct) [PMID 32814053]; RBM4 (IntAct) [PMID 32814053]; RCOR1 (BioGRID) [PMID 33961781]; RCOR2 (BioGRID) [PMID 33961781]; RCOR3 (BioGRID) [PMID 33961781]; RFFL (IntAct) [PMID 32814053]; RGR (IntAct) [PMID 32814053]; RHOJ (IntAct) [PMID 32814053]; RNASEH1 (BioGRID) [PMID 24453475]; RNF34 (IntAct) [PMID 32814053]; RNGTT (BioGRID) [PMID 24453475]; RPS6KA5 (BioGRID) [PMID 24453475]; RPSA (IntAct) [PMID 32814053]; RXRG (IntAct) [PMID 32814053]; RYBP (IntAct) [PMID 32814053].
CRYAA interacts with SAP130 (BioGRID) [PMID 33961781]; SATB2 (BioGRID) [PMID 33961781]; SCAPER (IntAct) [PMID 32814053]; SDCBP (IntAct/BioGRID) [PMID 25416956, 31515488, 32296183]; SDCCAG8 (IntAct) [PMID 32814053]; SEC24C (BioGRID) [PMID 24453475]; SEH1L (BioGRID) [PMID 24453475]; SEMA4G (IntAct) [PMID 32814053]; SESN2 (BioGRID) [PMID 24453475]; SETDB1 (BioGRID) [PMID 33961781]; SGCD (BioGRID) [PMID 24453475]; SGSM1 (IntAct) [PMID 32814053]; SLC20A1 (BioGRID) [PMID 24453475]; SLC25A25 (BioGRID) [PMID 24453475]; SLC25A26 (BioGRID) [PMID 24453475]; SLC25A28 (BioGRID) [PMID 24453475]; SMG7 (BioGRID) [PMID 33961781]; SPATA46 (IntAct) [PMID 32814053]; SPATS1 (IntAct) [PMID 32814053]; SPG21 (IntAct/BioGRID) [PMID 25416956, 31515488, 32296183]; SPRY4 (IntAct) [PMID 32814053]; SPSB1 (IntAct) [PMID 32814053]; SSBP4 (BioGRID) [PMID 24453475]; STARD7 (BioGRID) [PMID 33961781]; STX11 (IntAct) [PMID 32814053].
CRYAA interacts with STX8 (BioGRID) [PMID 33961781]; SULF1 (BioGRID) [PMID 24453475]; SYK (BioGRID) [PMID 24453475]; SYNCRIP (IntAct) [PMID 32814053]; TASL (BioGRID) [PMID 24453475]; TCAP (IntAct) [PMID 32814053]; TCP10L (IntAct) [PMID 32814053]; TEAD4 (BioGRID) [PMID 24453475]; TENT5B (IntAct) [PMID 32814053]; TEX12 (IntAct) [PMID 32814053]; TFDP1 (BioGRID) [PMID 24453475]; TGOLN2 (BioGRID) [PMID 24453475]; TIMM17B (IntAct) [PMID 32814053]; TLE4 (BioGRID) [PMID 24453475]; TMEM254 (BioGRID) [PMID 24453475]; TMEM52B (BioGRID) [PMID 24453475]; TMPRSS6 (IntAct) [PMID 32814053]; TMTC1 (IntAct) [PMID 32814053]; TNIP3 (IntAct) [PMID 32814053]; TRAPPC3 (BioGRID) [PMID 33961781]; TRIM24 (BioGRID) [PMID 33961781]; TRIM33 (BioGRID) [PMID 33961781]; TRIM7 (BioGRID) [PMID 33961781]; TRRAP (BioGRID) [PMID 33961781]; TSACC (IntAct) [PMID 32814053].
CRYAA interacts with TSPAN2 (IntAct) [PMID 32814053]; TSR3 (BioGRID) [PMID 24453475]; TTC27 (BioGRID) [PMID 24453475]; TTC39B (BioGRID) [PMID 24453475]; TUBAL3 (BioGRID) [PMID 24453475]; TUBGCP5 (BioGRID) [PMID 24453475]; TUT7 (IntAct) [PMID 32814053]; UBB (BioGRID) [PMID 33961781]; UBE2V1 (IntAct) [PMID 32814053]; UBR2 (BioGRID) [PMID 24453475]; UNKL (IntAct) [PMID 32814053]; UPP1 (BioGRID) [PMID 24453475]; UQCC1 (IntAct) [PMID 32814053]; VAMP3 (BioGRID) [PMID 33961781]; WBP1L (IntAct) [PMID 32814053]; WDR55 (BioGRID) [PMID 24453475]; WDR83 (BioGRID) [PMID 24453475]; WIPI2 (BioGRID) [PMID 24453475]; WWC2 (BioGRID) [PMID 24453475]; WWOX (IntAct) [PMID 32814053]; ZDHHC16 (BioGRID) [PMID 33961781]; ZHX1-C8orf76 (IntAct) [PMID 32814053]; ZIM2 (BioGRID) [PMID 24453475]; ZMYM2 (BioGRID) [PMID 33961781]; ZMYM4 (BioGRID) [PMID 33961781].
CRYAA interacts with ZMYM6 (BioGRID) [PMID 33961781]; ZNF296 (IntAct) [PMID 32814053]; ZNF3 (BioGRID) [PMID 24453475]; ZNF318 (BioGRID) [PMID 33961781]; ZNF444 (IntAct) [PMID 32814053]; ZNF639 (BioGRID) [PMID 24453475]; ZSCAN20 (BioGRID) [PMID 24453475].